polysaccharide transport
Escherichia coli K-12, Gene Ontology annotations

The directed movement of polysaccharides into, out of or within a cell, or between cells, by means of some agent such as a transporter or pore. A polysaccharide is a polymer of many (typically more than 10) monosaccharide residues linked glycosidically.

Identifier: GO:0015774
Parent terms: is a carbohydrate transport; part of polysaccharide localization
Child terms with annotated genes: dextrin transport (5)
Aspect: biological process
Evidence codes: EXP inferred from experiment; IBA biological aspect of ancestor; IDA direct assay; IEA electronic annotation; IMP mutant phenotype

Genes annotated directly (5):
- lamB (maltose outer membrane channel/phage lambda receptor protein): involved in, IBA
- gfcE (putative exopolysaccharide export lipoprotein GfcE): involved in, IEA
- bglH (cryptic carbohydrate-specific outer membrane porin): involved in, IBA
- wza (outer membrane polysaccharide export protein Wza): acts upstream of or within, EXP PMID:16030241 | involved in, IEA
- pgaA (partially deacetylated poly-beta-1,6-N-acetyl-D-glucosamine export outer membrane porin): acts upstream of or within, IDA PMID:18359807; IMP PMID:18359807

Further genes annotated to more specific terms (4):
malE malF malG malK
